Organism: Homo sapiens
Source: Probes & Drugs

Targets (19):
- ABCB11 (ATP binding cassette subfamily B member 11): biochemical pActivity 4.32
- ADRA1A (adrenoceptor alpha 1A): cellular pActivity 4.88
- ADRA2A (adrenoceptor alpha 2A): biochemical pActivity 4.96
- AMPC: biochemical pActivity 6.15
- CHRM1 (cholinergic receptor muscarinic 1): cellular pActivity 5.2
- CYP1A2 (cytochrome P450 family 1 subfamily A member 2): biochemical pActivity 5.3
- CYP2C19 (cytochrome P450 family 2 subfamily C member 19): biochemical pActivity 5.3
- CYP2D6 (cytochrome P450 family 2 subfamily D member 6 (gene/pseudogene)): biochemical pActivity 6.7
- CYP3A4 (cytochrome P450 family 3 subfamily A member 4): biochemical pActivity 6.2
- DRD3 (dopamine receptor D3): biochemical pActivity 4.57
- HIF1A (hypoxia inducible factor 1 subunit alpha): biochemical pActivity 5.4
- KCNH2 (potassium voltage-gated channel subfamily H member 2): biochemical pActivity 4.92
- LMNA (lamin A/C): biochemical pActivity 5.0
- OPRM1 (opioid receptor mu 1): biochemical pActivity 4.74
- SLC18A2 (solute carrier family 18 member A2): biochemical pActivity 6.82
- SLC6A2 (solute carrier family 6 member 2): biochemical pActivity 4.69
- SLC6A3 (solute carrier family 6 member 3): biochemical pActivity 4.89
- SLC6A4 (solute carrier family 6 member 4): biochemical pActivity 4.54
- TBXA2R (thromboxane A2 receptor): cellular pActivity 4.95

Compound: FIPEXIDE
